Organism: Homo sapiens
Source: MSigDB 2026.2.Hs, Human Phenotype Ontology

Members (8):
ALPK3, GJA5, IRX5, JUP, PKP2, PRKAG2, RNU6ATAC, TMEM43

Gene list: HP_PROLONGED_QRS_COMPLEX
Prolonged QRS complex. Increased time for the complex comprised of the Q wave, R wave, and S wave as measured by the electrocardiogram (EKG).. In adults, normal values are 0.06 - 0.10 sec. [https://orcid.org/0000-0002-0736-9199]
Exact source: HP:0006677
